# Propranolol Action Pathway

Organism: Mus musculus
Source: SMPDB, Enrichment Map gene sets
Note: members projected from human orthologs

Genes (40):
Sntb2, Kcne1, Cacna1g, Kcnh2, Kcnk1, Atp1b1, Kcnj5, Chrm2, Atp2a2, Atp1a1, Cacna2d2, Dlg1, Atp1a2, Prkar1a, Kcnj2, Kcne2, Scn5a, Kcnd3, Kcnj3, Kcnj11, Cacna1h, Ryr2, Atp1a3, Prkaca, Abcc8,
Slc8a1, Adrb1, Kcna5, Abcc9, Cacnb1, Atp1b3, Kcnj8, Atp1b2, Tpm2, Kcnq1, Sntb1, Kcnj4, Hcn4, Snta1, Cacna1c

Identifier: SMP0000307
